MGMT
Homo sapiens, Enrichr library Enrichr Submissions TF-Gene Coocurrence

Set type: genes that most often occur with a transcription factor in gene lists submitted by users
Resource: http://amp.pharm.mssm.edu/Enrichr

Genes (299):
S100A6 CSRP2 CITED2 KIT PLTP TGFB2 BCL6 CTDSP2 TNS1 FGFR1 CTSF CDH1 CELSR1 CEBPB PITRM1 GRN EPHX2 SLC29A1 RORA ASNS LDHA MGST2 FOS BASP1 COQ8A
TIMP1 TGFBR2 COLEC11 SLC16A3 CADM1 NOTCH1 TNS3 LMNA BCAR3 ISG15 IGFBP7 APOE NDRG1 LHPP SERPINE1 ECHDC3 PIGU NEURL1 DUSP1 PRKCSH IGFBP2 MYH10 DNPEP ANXA2 PTP4A3
PLXDC2 TXNIP SIPA1L2 RUNX1 LGALS3 NIBAN1 ID2 CCN1 EGFR HSPB1 ALCAM TGM2 DLC1 CTSH CXXC5 SOCS2 PRNP MKI67 FAS SNTB1 ROBO1 CAV1 PLK2 POLR1G LRIG1
JUN CCL2 SORL1 ICAM1 PROS1 ZBTB16 BMP7 EDNRB NCOA3 LDHB CA2 BMP2 SERPINB8 KLF4 PDPK1 PRG2 NCOR2 SLC2A1 CDH2 FN1 AURKB HHAT ACKR3 TAGLN ETV5
CRIP2 SELENOP FLNB HOOK2 CDKN1A RGS2 F3 DDOST PLPP3 RXRA CRIP1 PYGL SFRP1 CDK6 SGK1 CXCL12 CD82 EMP1 MEF2C ITGA6 GSTP1 SOX9 ITM2C TUBB6 MRTFA
MRPS12 TSPO CAPG SMIM29 S100A4 ENC1 SELENBP1 DDIT4 FGFR2 VCAN PHLDA1 KLF2 COL4A2 MMP2 LY6E CKB EPHA2 DCXR NRP1 LPAR1 ID1 GADD45A S100A10 ANPEP PFKP
POLR2D CTSD DPYSL2 CCND1 EPAS1 ACTA2 TOP2A COL18A1 PCDHB16 RRM2 EGR1 KRT8 ZFP36L1 DDR2 PKN1 VIM SPARC MT2A ABCA1 BHLHE40 ALPL IER3 IRX3 ADM CCND2
HMOX1 MIF CPQ ABCB1 THBS1 CYP1B1 KDR TFRC GPI LGALS3BP SULF2 KLF6 TFPI ETS1 ZFHX3 SMAD3 LGALS1 SPP1 ASS1 DAPK1 COL1A1 GADD45B NUPR1 SLC7A5 IGF1
FASN FCGRT BLVRB CD44 CD9 ALDH2 COL4A1 CCN2 AHNAK MACROD1 VEGFA IFITM1 FST CEMIP2 EPHA4 PMEPA1 MFGE8 ESR1 BTG2 MRPS7 MAF HES1 DUSP6 C3 RIPOR2
CDK1 FANCA CLYBL SERPINE2 NFKBIA ZFP36 ALDH1A1 GADD45G PIK3R1 CHEK2 TK1 DCLK1 CCNG1 STOM ANXA1 TINAGL1 EPHX1 MRPL41 LPL MLF2 GJA1 ANGPTL4 NT5E ENPP2 SERPINF1
SOAT2 H1-2 ATF3 LCP1 IGFBP3 VSIG2 PSMA7 LAMC1 PRKCA CXCR4 GPX1 TGFBI PHLDA3 DHRS3 NQO1 IFITM3 JUNB PGF CSTB TRAF3 GDF15 MGLL GAS6 BST2 CLU
IRS2 STC2 COL5A1 IGFBP4 FABP5 AKAP12 MGST1 MYC MME LIMA1 INSIG1 FAT1 RHOB ID3 DDAH1 GSN RBP1 CPNE1 HOOK1 CXCL10 PHGDH ATP1B1 PXDN LOXL2
